# growth factor complex

Organism: Gallus gallus
Source: Gene Ontology annotations
Aspect: cellular component
Evidence codes: IEA electronic annotation

A protein complex that has growth factor activity.

Genes annotated directly (1):
- VEGFC (vascular endothelial growth factor C): part of, IEA

Further genes annotated to more specific terms (4):
- IGFBP5 (insulin like growth factor binding protein 5)
- A0A8V0XYB6
- IGFALS (insulin like growth factor binding protein acid labile subunit)
- IGF1 (insulin like growth factor 1)

Identifier: GO:0036454
Parent terms: is a protein-containing complex
Child terms with annotated genes: insulin-like growth factor binding protein complex (4)
